glutarate dioxygenase activity
Escherichia coli K-12, Gene Ontology annotations

Catalysis of the reaction glutarate + 2-oxoglutarate + O2 = (S)-2-hydroxyglutarate + succinate + CO2.

Identifier: GO:0106343
Parent terms: is a 2-oxoglutarate-dependent dioxygenase activity
Aspect: molecular function
Evidence codes: IDA direct assay; IEA electronic annotation

Genes annotated directly (1):
- glaH (glutarate dioxygenase GlaH): enables, IDA PMID:30498244; IEA
